autosomal dominant nonsyndromic deafness
Xenopus laevis, Alliance of Genome Resources disease annotations

A nonsyndromic deafness characterized by an autosomal dominant inheritance mode.

Identifier: DOID:0050564
Synonyms: autosomal dominant deafness; AUTOSOMAL DOMINANT NONSYNDROMIC HEARING IMPAIRMENT; AUTOSOMAL DOMINANT NONSYNDROMIC HEARING LOSS; AUTOSOMAL DOMINANT NON-SYNDROMIC SENSORINEURAL DEAFNESS TYPE DFNA
Parent terms: is a nonsyndromic deafness; is a autosomal dominant disease; is a sensorineural hearing loss
Child terms with annotated genes: autosomal dominant auditory neuropathy 1 (1); autosomal dominant nonsyndromic deafness 80 (2); autosomal dominant nonsyndromic deafness 84 (2); autosomal dominant nonsyndromic deafness 85 (1); autosomal dominant nonsyndromic deafness 87 (2); autosomal dominant nonsyndromic deafness 90 (1); autosomal dominant nonsyndromic deafness 81 (1); autosomal dominant nonsyndromic deafness 83 (2); autosomal dominant nonsyndromic deafness 86 (1); autosomal dominant nonsyndromic deafness 89 (2); autosomal dominant nonsyndromic deafness 71 (2); autosomal dominant nonsyndromic deafness 72 (2); autosomal dominant nonsyndromic deafness 73 (2); autosomal dominant nonsyndromic deafness 1 (2); autosomal dominant nonsyndromic deafness 10 (1); autosomal dominant nonsyndromic deafness 11 (1); autosomal dominant nonsyndromic deafness 12 (2); autosomal dominant nonsyndromic deafness 15 (2); autosomal dominant nonsyndromic deafness 17 (2); autosomal dominant nonsyndromic deafness 20 (2); autosomal dominant nonsyndromic deafness 21 (2); autosomal dominant nonsyndromic deafness 22 (2); autosomal dominant nonsyndromic deafness 23 (2); autosomal dominant nonsyndromic deafness 25 (2); autosomal dominant nonsyndromic deafness 27 (2); autosomal dominant nonsyndromic deafness 28 (2); autosomal dominant nonsyndromic deafness 2A (2); autosomal dominant nonsyndromic deafness 2B (2); autosomal dominant nonsyndromic deafness 36 (1); autosomal dominant nonsyndromic deafness 3A (2); autosomal dominant nonsyndromic deafness 40 (2); autosomal dominant nonsyndromic deafness 41 (2); autosomal dominant nonsyndromic deafness 44 (2); autosomal dominant nonsyndromic deafness 5 (1); autosomal dominant nonsyndromic deafness 56 (2); autosomal dominant nonsyndromic deafness 6 (2); autosomal dominant nonsyndromic deafness 64 (2); autosomal dominant nonsyndromic deafness 65 (3); autosomal dominant nonsyndromic deafness 66 (1); autosomal dominant nonsyndromic deafness 67 (2); autosomal dominant nonsyndromic deafness 68 (2); autosomal dominant nonsyndromic deafness 69 (2); autosomal dominant nonsyndromic deafness 7 (2); autosomal dominant nonsyndromic deafness 70 (2); autosomal dominant nonsyndromic deafness 9 (2); autosomal dominant nonsyndromic deafness 78 (2); autosomal dominant nonsyndromic deafness 74 (1); autosomal dominant nonsyndromic deafness 75 (2); autosomal dominant nonsyndromic deafness 76 (2); autosomal dominant nonsyndromic deafness 77 (1); autosomal dominant auditory neuropathy 3 (1)
Evidence codes: IEA electronic annotation

Associated genes (4):
- atp11a.S (ATPase, class VI, type 11A S homeolog): implicated via orthology, IEA based on ATP11A (Hsa)
- espn.L (espin L homeolog): implicated via orthology, IEA based on ESPN (Hsa)
- atp11a.L (ATPase, class VI, type 11A L homeolog): implicated via orthology, IEA based on ATP11A (Hsa)
- espn.S (espin S homeolog): implicated via orthology, IEA based on ESPN (Hsa)

Further genes annotated to more specific terms (88):
abcc1.L actg1.L actg1.S atoh1.L atoh1.S ccdc50.L ccdc50.S cd164.L coch.L coch.S crym.L crym.S diablo.L diablo.S diaph1.L diaph1.S diaph3.L dmxl2.L dmxl2.S elmod3.S eya4.L gjb2.L gjb2.S gjb3.L gjb3.S
greb1l.L greb1l.S grhl2.L grhl2.S gsdme.L homer2.L homer2.S kcnq4.L kcnq4.S kitlg.L kitlg.S lmx1a.L lmx1a.S map1b.L map1b.S mcm2.L mcm2.S myh9.L myh9.S myo3a.L myo6.L myo6.S myo7a.L osbpl2.L osbpl2.S
p2rx2.L p2rx2.S pde1c.L pi4kb.L pi4kb.S pls1.L pls1.S pou4f3.L pou4f3.S ptprq.L ptprq.S rest.L rest.S ripor2.L ripor2.S six1.L six1.S slc12a2.L slc12a2.S slc17a8.L slc17a8.S slc44a4.L slc44a4.S tbc1d24.2.L tbc1d24.2.S
tbc1d24.L tecta.L tecta.S thoc1.L tmc1.L tmem43.L tnc.L tnc.S trrap.L trrap.S usp48.L wfs1.L wfs1.S
